mitochondrion localization
Danio rerio, Gene Ontology annotations

Any process in which a mitochondrion or mitochondria are transported to, and/or maintained in, a specific location within the cell.

Identifier: GO:0051646
Synonyms: establishment and maintenance of mitochondria localization; establishment and maintenance of mitochondrion localization; localization of mitochondria; localization of mitochondrion; mitochondria localization; mitochondrial localization
Parent terms: is a organelle localization
Child terms with annotated genes: mitochondrion distribution (4); establishment of mitochondrion localization (8); maintenance of mitochondrion location (2)
Aspect: biological process
Evidence codes: IBA biological aspect of ancestor; IEA electronic annotation

Genes annotated directly (3):
- cluhb (CLUH binding protein of NUMT mRNA b): involved in, IEA
- mfn2 (mitofusin 2): involved in, IBA
- si:ch211-166a6.5 (si:ch211-166a6.5): involved in, IEA

Further genes annotated to more specific terms (12):
- kifbp (kinesin family binding protein)
- psen2 (presenilin 2)
- spast (spastin)
- kif5aa (kinesin family member 5A, a)
- rhot2 (ras homolog family member T2)
- snpha (syntaphilin a)
- cluha (CLUH binding protein of NUMT mRNA a)
- trak1a (trafficking protein, kinesin binding 1a)
- dnm1l (dynamin 1L)
- kif5c (kinesin family member 5C)
- rhot1a (ras homolog family member T1a)
- snphb (syntaphilin b)
